GO term: microtubule sliding
Species: Macaca mulatta
Database: Gene Ontology annotations
Description: The movement of one microtubule along another microtubule.
Identifier: GO:0051012
Synonyms: microtubule translocation
Parent terms: is a microtubule-based movement
Aspect: biological process
Evidence codes: IEA electronic annotation

Genes annotated directly (1):
- PAFAH1B1 (platelet activating factor acetylhydrolase 1b regulatory subunit 1): involved in, IEA
